CASK (Homo sapiens): relations recorded in curated interaction databases

CASK interacts with ABLIM1 (IntAct/BioGRID) [PMID 25852190, 32707033]; ADAM10 (IntAct) [PMID 25036101]; ADRA1D (IntAct) [PMID 26617989]; AHCY (IntAct) [PMID 28877994]; AKAP9 (BioGRID) [PMID 30217970]; APBA1 (BIND/IntAct/BioGRID/HPRD) [PMID 9822620, 9952408, 14960569, 15024025, 21763699, 33961781]; APC (IntAct/BioGRID) [PMID 32707033]; APEX1 (BioGRID) [PMID 28986522]; APP (IntAct) [PMID 12196555]; ARF6 (BioGRID) [PMID 34079125]; ARHGEF26 (IntAct/BioGRID) [PMID 25852190, 32203420, 32707033]; ARHGEF7 (IntAct) [PMID 15975580]; ARIH1 (BioGRID) [PMID 21590270]; ARL14 (BioGRID) [PMID 35844135]; ATP2B4 (BioGRID/HPRD) [PMID 12511555]; BCAR1 (BioGRID) [PMID 33001583]; BNIP3L (IntAct/BioGRID) [PMID 21988832]; C11orf52 (BioGRID) [PMID 34079125]; C8orf82 (BioGRID) [PMID 32877691]; C9orf78 (BioGRID) [PMID 35241646]; CACNA1B (BIND/IntAct) [PMID 10455105]; CADM1 (HPRD) [PMID 12202822]; CASKIN1 (IntAct/DIP) [PMID 21763699, 22153505]; CAV1 (BioGRID) [PMID 34079125]; CCNF (BioGRID) [PMID 36114006].
CASK interacts with CD81 (IntAct) [PMID 32900848]; CDC42 (BioGRID) [PMID 31871319]; CDK9 (IntAct/BioGRID) [PMID 21988832]; CEP128 (IntAct/BioGRID) [PMID 26638075]; CFTR (IntAct) [PMID 36012204]; CIMIP1 (IntAct/BioGRID) [PMID 32296183]; CNTNAP2 (IntAct/BioGRID/HPRD) [PMID 12093160]; CNTNAP4 (IntAct/BioGRID/HPRD) [PMID 12093160]; CTNNAL1 (IntAct/BioGRID) [PMID 32707033]; CTTN (IntAct) [PMID 28877994]; CUL9 (BioGRID) [PMID 31343991]; CYSLTR2 (IntAct) [PMID 26617989]; DDX54 (BioGRID) [PMID 30217970]; DEFB136 (BioGRID) [PMID 33961781]; DLG1 (BIND/IntAct/BioGRID/HPRD) [PMID 10993877, 12151521, 12351654, 14960569, 15024025, 15729360 and 3 more]; DLG3 (IntAct/BioGRID) [PMID 32707033]; DLG4 (BioGRID/HPRD) [PMID 12151521]; DLGAP2 (BioGRID) [PMID 33961781]; DLGAP4 (BioGRID) [PMID 33961781]; DMD (IntAct/BioGRID) [PMID 32707033]; DNAJC5 (IntAct/BioGRID) [PMID 29997244, 33957083]; DTNA (IntAct/BioGRID) [PMID 32707033]; DTNB (IntAct/BioGRID) [PMID 25852190, 32707033]; DUSP10 (IntAct/BioGRID) [PMID 27880917, 28675297]; DUSP3 (IntAct/BioGRID) [PMID 21988832].
CASK interacts with EBAG9 (BioGRID) [PMID 34079125]; EEF2 (BioGRID) [PMID 25852190]; EFCAB11 (BioGRID) [PMID 33961781]; EIF1AD (BioGRID) [PMID 33961781]; ELAVL1 (BioGRID) [PMID 19322201]; ELL2 (IntAct/BioGRID) [PMID 21988832]; EP300 (IntAct) [PMID 21988832]; EPB41 (IntAct/BioGRID/HPRD) [PMID 9660868]; EPB41L4A (BioGRID) [PMID 34079125]; EPB41L5 (BioGRID) [PMID 33961781]; EPHA4 (IntAct/BioGRID) [PMID 35384245]; EPHA7 (IntAct/BioGRID) [PMID 35384245]; EPS8 (IntAct/HPRD) [PMID 16688213]; ERBIN (BioGRID) [PMID 15123239]; ESR1 (IntAct/BioGRID) [PMID 31527615]; EZR (IntAct/BioGRID) [PMID 29568061]; F11R (IntAct/BioGRID/HPRD) [PMID 10856295, 11120739]; FAM133A (BioGRID) [PMID 33961781]; FBXL19 (BioGRID) [PMID 33961781]; FCHSD2 (BioGRID/HPRD) [PMID 14627983]; FGFR1 (IntAct/BioGRID) [PMID 35384245]; FLOT1 (BioGRID) [PMID 34079125]; FMR1 (BioGRID) [PMID 30217970]; FOXRED2 (IntAct/BioGRID) [PMID 22119785]; FRMD7 (BioGRID) [PMID 23406872].
CASK interacts with GCNT3 (IntAct/BioGRID) [PMID 21988832]; GJA1 (BioGRID) [PMID 34079125]; GLS2 (HPRD) [PMID 16637659]; GRIK2 (HPRD) [PMID 12151522]; GRIN2A (HPRD) [PMID 16637659]; GTSE1 (BioGRID) [PMID 30217970]; HADHA (BioGRID) [PMID 33961781]; HCK (IntAct/BioGRID) [PMID 32707033]; HGS (BioGRID) [PMID 19019082]; HNRNPL (BioGRID) [PMID 28611215]; ID1 (BIND/IntAct/BioGRID/HPRD) [PMID 15694377]; IL15RA (IntAct/BioGRID) [PMID 21988832]; IL18 (IntAct/BioGRID) [PMID 21988832]; ITGB1 (IntAct) [PMID 12606711]; ITGB3 (IntAct) [PMID 12606711]; ITGB7 (IntAct) [PMID 12606711]; KCNA4 (BioGRID/HPRD) [PMID 16637659, 33961781]; KCNJ12 (BioGRID/HPRD) [PMID 14960569, 15024025]; KCNJ2 (IntAct/HPRD) [PMID 15024025, 32541000]; KCNJ4 (BioGRID/HPRD) [PMID 11742811, 14960569, 15024025]; KCNK3 (IntAct) [PMID 36012204]; KIF1B (BioGRID) [PMID 29395067]; KIF26A (IntAct/BioGRID) [PMID 32707033]; KIF26B (IntAct/BioGRID) [PMID 26496610, 32707033]; KIF2A (BioGRID) [PMID 30217970].
CASK interacts with KIF5B (IntAct/BioGRID) [PMID 32707033]; KIRREL3 (IntAct) [PMID 19012874]; KLC4 (BioGRID) [PMID 30217970]; KLHL2 (IntAct/BioGRID) [PMID 28514442]; KRAS (BioGRID) [PMID 30639242, 34079125]; LAMP1 (IntAct/BioGRID) [PMID 29568061, 34079125]; LAMTOR1 (BioGRID) [PMID 34079125]; LGALS9 (BioGRID) [PMID 31995728]; LIN7A (IntAct/BioGRID/HPRD) [PMID 9753324, 14960569, 15024025, 16688213, 24366813, 25416956 and 2 more]; LIN7B (IntAct/BioGRID) [PMID 14960569, 32296183, 32707033, 33961781]; LIN7C (IntAct/BioGRID/HPRD) [PMID 14960569, 25852190, 26186194, 28514442, 32707033, 33961781]; LYN (BioGRID) [PMID 34079125]; MAPRE1 (BioGRID) [PMID 30217970]; MAPRE2 (BioGRID) [PMID 30217970]; MAPT (IntAct/BioGRID) [PMID 35063084, 36634849]; MARK2 (BioGRID) [PMID 30217970]; MARS1 (IntAct/BioGRID) [PMID 21988832]; MAS1 (IntAct) [PMID 26617989]; MED1 (BioGRID) [PMID 30217970]; MKRN2 (BioGRID) [PMID 32460013]; MLLT6 (IntAct/BioGRID) [PMID 21988832]; MLX (IntAct/BioGRID) [PMID 32296183]; MTMR2 (BioGRID) [PMID 28675297]; MYBPHL (IntAct/BioGRID) [PMID 26186194, 28514442]; MYC (BioGRID) [PMID 35013218].
CASK interacts with MYCL (IntAct/BioGRID) [PMID 28514442, 33961781]; MYL1 (IntAct/BioGRID) [PMID 32707033]; NAPA (IntAct) [PMID 28877994]; NAPG (IntAct) [PMID 28877994]; NDEL1 (BioGRID) [PMID 30217970]; NDOR1 (BioGRID) [PMID 33961781]; NEDD1 (BioGRID) [PMID 23443559]; NF1 (HPRD) [PMID 11356864]; NLGN4X (IntAct) [PMID 18423203]; NPHS1 (HPRD) [PMID 15331416]; NPPB (BioGRID) [PMID 33961781]; NRXN1 (HPRD) [PMID 8786425]; NRXN2 (HPRD) [PMID 8786425]; NRXN3 (HPRD) [PMID 8786425]; NTN4 (IntAct/BioGRID) [PMID 32296183]; NTRK1 (BioGRID) [PMID 25921289]; NUPR1 (BioGRID) [PMID 32780723]; OCLN (BioGRID) [PMID 34079125]; P2RX7 (IntAct/BioGRID) [PMID 21988832]; PARD3B (BioGRID) [PMID 30217970]; PARD6G (BioGRID) [PMID 30217970]; PCBP2 (BioGRID) [PMID 21988832]; PCM1 (IntAct/BioGRID) [PMID 21988832, 30217970]; PHGDH (IntAct/BioGRID) [PMID 28877994, 36147463]; PKP2 (BioGRID) [PMID 30217970].
CASK interacts with PLEKHA7 (IntAct) [PMID 28877994]; PLK2 (IntAct/BioGRID) [PMID 21988832]; PPM1B (BioGRID) [PMID 26344197]; PPP1CC (BioGRID) [PMID 30344098]; PPP4R3A (IntAct/BioGRID) [PMID 21988832]; PRC1 (BioGRID) [PMID 30217970]; PRKCI (BioGRID) [PMID 30217970]; PRKD2 (BIND/IntAct/BioGRID) [PMID 15231748]; PRKN (BioGRID/HPRD) [PMID 11679592, 21590270]; PRPF3 (BioGRID) [PMID 30217970]; PSEN1 (IntAct) [PMID 12196555]; PTGS2 (IntAct/BioGRID) [PMID 24722188]; PTPDC1 (IntAct/BioGRID) [PMID 28514442, 28675297, 33961781]; PXDC1 (IntAct/BioGRID) [PMID 32707033]; RAB35 (BioGRID) [PMID 34079125]; RAB3A (HPRD) [PMID 11377421]; RABGAP1L (IntAct/BioGRID) [PMID 32707033]; RAC1 (BioGRID) [PMID 31871319]; RAC2 (BioGRID) [PMID 31871319]; RAF1 (IntAct) [PMID 37045861]; RBBP6 (BioGRID) [PMID 30217970]; RBM10 (BioGRID) [PMID 30217970]; RBM14 (BioGRID) [PMID 30217970]; RBM5 (BioGRID) [PMID 30217970]; RET (BioGRID) [PMID 21988832, 30217970].
CASK interacts with RHOB (BioGRID) [PMID 31871319, 34079125]; RHOD (BioGRID) [PMID 31871319]; RHOF (BioGRID) [PMID 31871319]; RHOG (BioGRID) [PMID 31871319]; RHOH (BioGRID) [PMID 31871319]; RHOJ (BioGRID) [PMID 31871319]; RHOQ (BioGRID) [PMID 31871319]; RHOU (BioGRID) [PMID 31871319]; RIGI (BioGRID) [PMID 32513696]; RND2 (BioGRID) [PMID 31871319]; RNF144A (BioGRID) [PMID 29212245]; RPA2 (BioGRID) [PMID 30217970]; RPH3A (IntAct/BioGRID/HPRD) [PMID 11377421]; RPN1 (IntAct) [PMID 28877994]; RPRD1B (IntAct) [PMID 28877994]; RPSA (IntAct) [PMID 28877994]; RRBP1 (IntAct) [PMID 28877994]; RSPH1 (IntAct) [PMID 35914814]; RSPRY1 (IntAct) [PMID 28877994]; SAFB (IntAct) [PMID 28877994]; SDC1 (BioGRID/HPRD) [PMID 9660868]; SDC2 (IntAct/BioGRID/HPRD) [PMID 9660868, 12676536]; SDC3 (HPRD) [PMID 10460248, 11356864]; SDC4 (IntAct/HPRD) [PMID 9660868, 28877994]; SEC13 (IntAct) [PMID 28877994].
CASK interacts with SEC23A (IntAct) [PMID 28877994]; SEC23B (IntAct) [PMID 28877994]; SEC24C (IntAct) [PMID 28877994]; SEH1L (IntAct) [PMID 28877994]; SEMA7A (IntAct) [PMID 28877994]; SEPHS1 (IntAct) [PMID 28877994]; SEPTIN2 (IntAct) [PMID 28877994]; SEPTIN7 (IntAct) [PMID 28877994]; SERPINH1 (IntAct) [PMID 28877994]; SET (IntAct) [PMID 28877994]; SETD1A (IntAct) [PMID 28877994]; SF1 (IntAct) [PMID 28877994]; SF3B2 (BioGRID) [PMID 30217970]; SFPQ (IntAct) [PMID 28877994]; SGF29 (IntAct) [PMID 28877994]; SGTA (IntAct) [PMID 28877994]; SH2D4A (IntAct/BioGRID) [PMID 25416956, 29892012, 32296183]; SH3GL1 (IntAct) [PMID 28877994]; SH3KBP1 (IntAct) [PMID 28877994]; SHKBP1 (IntAct) [PMID 28877994]; SIPA1L3 (IntAct) [PMID 28877994]; SLAIN2 (BioGRID) [PMID 30217970]; SLBP (IntAct) [PMID 28877994]; SLC16A6 (IntAct/BioGRID) [PMID 26496610]; SMN1 (IntAct) [PMID 28877994].
CASK interacts with SMN2 (IntAct) [PMID 28877994]; SMTN (IntAct) [PMID 28877994]; SNRNP70 (IntAct) [PMID 28877994]; SNTB1 (IntAct/BioGRID) [PMID 32707033]; SNTB2 (IntAct/BioGRID) [PMID 25852190, 32707033, 33961781]; SNW1 (IntAct) [PMID 28877994]; SNX9 (IntAct) [PMID 28877994]; SORBS1 (IntAct) [PMID 28877994]; SORBS2 (IntAct) [PMID 28877994]; SPATA2 (IntAct/BioGRID) [PMID 19615732, 33961781]; SPINT1 (IntAct) [PMID 28877994]; SPTAN1 (IntAct) [PMID 28877994]; SPTBN1 (IntAct) [PMID 28877994]; SQSTM1 (IntAct) [PMID 28877994]; SRC (IntAct) [PMID 28877994]; SRP14 (BioGRID) [PMID 35271311]; SRPK2 (IntAct/BioGRID) [PMID 23602568]; SRRM2 (IntAct) [PMID 28877994]; SRRT (IntAct) [PMID 28877994]; SSR1 (IntAct) [PMID 28877994]; STARD10 (HPRD) [PMID 12040031]; STOML2 (IntAct) [PMID 28877994]; STON2 (IntAct) [PMID 28877994]; SURF6 (BioGRID) [PMID 33961781]; TANC1 (HPRD) [PMID 15673434].
CASK interacts with TBR1 (IntAct/BioGRID/HPRD) [PMID 10749215, 11377421, 15066269]; TGOLN2 (IntAct/BioGRID) [PMID 29568061]; TIAM1 (IntAct/BioGRID) [PMID 21763699, 32707033, 35914814]; TMEM17 (IntAct/BioGRID) [PMID 26638075]; TOM1L1 (HPRD) [PMID 11742811]; TRIM22 (IntAct/BioGRID) [PMID 21988832]; TRIM26 (IntAct/BioGRID) [PMID 26496610]; TRIM67 (BioGRID) [PMID 36215168]; TSPYL2 (BioGRID/HPRD) [PMID 15066269]; TUBA1A (IntAct) [PMID 27291054]; TUBB3 (IntAct) [PMID 27291054]; TULP4 (BioGRID) [PMID 33961781]; UIMC1 (IntAct/BioGRID) [PMID 19615732]; UTRN (IntAct/BioGRID) [PMID 32707033]; VIRMA (BioGRID) [PMID 29507755]; WHRN (IntAct/HPRD) [PMID 12641734, 22117215]; WNT7B (IntAct/BioGRID) [PMID 21988832]; YWHAE (BioGRID) [PMID 30217970]; ZNF414 (IntAct/BioGRID) [PMID 28514442, 33961781]; ZNF785 (IntAct/BioGRID) [PMID 28514442, 33961781].
CASK is in a complex with APBA1 (IntAct/CORUM) [PMID 9822620, 10846156, 11865057, 14681455, 15863617]; DLG1 (CORUM) [PMID 11865057]; LIN7A (IntAct/CORUM) [PMID 10846156, 11865057, 14681455, 15863617]; LIN7B (IntAct) [PMID 10846156, 14681455, 15863617]; LIN7C (IntAct/CORUM) [PMID 9822620, 10846156, 14681455, 15863617].